microRNA set: MED21
Species: Homo sapiens
Database: miEAA, NPInter mature

microRNAs (94):
- hsa-miR-1193
- hsa-miR-1197
- hsa-miR-1206
- hsa-miR-124-3p
- hsa-miR-126-3p
- hsa-miR-1270
- hsa-miR-1271-5p
- hsa-miR-1272
- hsa-miR-1286
- hsa-miR-1322
- hsa-miR-138-1-3p
- hsa-miR-145-3p
- hsa-miR-16-1-3p
- hsa-miR-182-3p
- hsa-miR-1825
- hsa-miR-1827
- hsa-miR-186-3p
- hsa-miR-195-3p
- hsa-miR-199a-3p
- hsa-miR-199b-3p
- hsa-miR-204-5p
- hsa-miR-205-3p
- hsa-miR-21-3p
- hsa-miR-211-5p
- hsa-miR-2116-3p
- hsa-miR-22-3p
- hsa-miR-222-3p
- hsa-miR-26b-3p
- hsa-miR-296-3p
- hsa-miR-300
- hsa-miR-3120-3p
- hsa-miR-3123
- hsa-miR-3128
- hsa-miR-3133
- hsa-miR-3136-5p
- hsa-miR-3138
- hsa-miR-3171
- hsa-miR-320a-3p
- hsa-miR-320b
- hsa-miR-320c
- hsa-miR-320d
- hsa-miR-337-3p
- hsa-miR-340-3p
- hsa-miR-374a-3p
- hsa-miR-381-3p
- hsa-miR-411-3p
- hsa-miR-425-3p
- hsa-miR-4264
- hsa-miR-4272
- hsa-miR-4276
- hsa-miR-4279
- hsa-miR-4289
- hsa-miR-4307
- hsa-miR-4311
- hsa-miR-4323
- hsa-miR-4330
- hsa-miR-4429
- hsa-miR-497-3p
- hsa-miR-503-5p
- hsa-miR-510-5p
- hsa-miR-512-3p
- hsa-miR-514a-3p
- hsa-miR-514b-3p
- hsa-miR-515-3p
- hsa-miR-517-5p
- hsa-miR-519e-3p
- hsa-miR-532-3p
- hsa-miR-539-5p
- hsa-miR-545-3p
- hsa-miR-548b-3p
- hsa-miR-548c-3p
- hsa-miR-556-3p
- hsa-miR-569
- hsa-miR-570-3p
- hsa-miR-577
- hsa-miR-580-3p
- hsa-miR-590-3p
- hsa-miR-620
- hsa-miR-621
- hsa-miR-628-3p
- hsa-miR-646
- hsa-miR-654-3p
- hsa-miR-656-3p
- hsa-miR-664a-3p
- hsa-miR-668-3p
- hsa-miR-888-3p
- hsa-miR-9-3p
- hsa-miR-93-3p
- hsa-miR-935
- hsa-miR-936
- hsa-miR-940
- hsa-miR-942-5p
- hsa-miR-944
- hsa-miR-96-3p
